Relations of Homo sapiens CCNI in MSigDB transcription factor motif sets, through Pathway Commons

CCNI has its expression controlled by ATF1; ATF3; CREB1; E4F1; NR1H3; NRF1; PAX4; SMAD1; SP1; STAT1; VDR.